Organism: Homo sapiens
Source: miEAA, GO Annotations indirect mature

microRNAs (699):
hsa-miR-8084, hsa-miR-548as-5p, hsa-miR-4503, hsa-miR-548d-5p, hsa-miR-3145-5p, hsa-miR-3664-3p, hsa-miR-920, hsa-miR-6829-3p, hsa-miR-29a-3p, hsa-miR-203b-3p, hsa-miR-296-5p, hsa-miR-1277-5p, hsa-miR-410-3p, hsa-miR-526b-5p, hsa-miR-1303, hsa-miR-4649-3p, hsa-miR-193b-3p, hsa-miR-4694-3p, hsa-miR-4433b-3p, hsa-miR-505-5p, hsa-miR-6895-3p, hsa-miR-128-3p, hsa-miR-3614-5p, hsa-miR-1244, hsa-miR-320a-3p,
hsa-miR-30c-2-3p, hsa-miR-4494, hsa-miR-3129-5p, hsa-miR-1295b-5p, hsa-miR-4772-5p, hsa-miR-378a-3p, hsa-miR-1270, hsa-miR-4697-3p, hsa-miR-4756-3p, hsa-miR-4687-5p, hsa-miR-143-5p, hsa-miR-548au-5p, hsa-miR-425-5p, hsa-miR-4709-3p, hsa-miR-3658, hsa-miR-100-3p, hsa-miR-330-3p, hsa-miR-6828-5p, hsa-miR-107, hsa-miR-363-5p, hsa-miR-5693, hsa-miR-526b-3p, hsa-miR-4708-5p, hsa-miR-100-5p, hsa-miR-6807-5p,
hsa-miR-450a-1-3p, hsa-miR-501-5p, hsa-miR-4683, hsa-miR-4786-5p, hsa-miR-6858-5p, hsa-miR-6883-5p, hsa-miR-146a-3p, hsa-miR-6872-3p, hsa-miR-4318, hsa-miR-127-5p, hsa-miR-484, hsa-miR-4282, hsa-miR-3666, hsa-miR-300, hsa-miR-3529-5p, hsa-miR-6077, hsa-miR-1255a, hsa-miR-199a-3p, hsa-miR-548j-5p, hsa-miR-4486, hsa-miR-525-3p, hsa-miR-15b-5p, hsa-miR-367-3p, hsa-miR-3686, hsa-miR-183-5p,
hsa-miR-448, hsa-miR-548n, hsa-miR-571, hsa-miR-646, hsa-miR-92a-3p, hsa-miR-545-3p, hsa-miR-27b-3p, hsa-miR-496, hsa-miR-548aq-5p, hsa-miR-598-5p, hsa-miR-3194-3p, hsa-miR-10b-5p, hsa-miR-4790-3p, hsa-miR-6802-3p, hsa-miR-106a-5p, hsa-miR-8077, hsa-miR-106b-5p, hsa-miR-365a-5p, hsa-miR-6081, hsa-miR-6129, hsa-miR-324-5p, hsa-miR-1296-5p, hsa-miR-548f-5p, hsa-miR-3606-5p, hsa-miR-3135b,
hsa-miR-5691, hsa-miR-6765-3p, hsa-miR-548x-5p, hsa-miR-527, hsa-miR-6751-3p, hsa-miR-8060, hsa-miR-6817-3p, hsa-miR-4255, hsa-miR-6827-5p, hsa-miR-944, hsa-miR-6853-3p, hsa-miR-6715b-5p, hsa-miR-744-5p, hsa-miR-15a-5p, hsa-miR-3659, hsa-miR-433-3p, hsa-miR-548ak, hsa-miR-221-3p, hsa-miR-5580-3p, hsa-miR-301a-3p, hsa-miR-3616-3p, hsa-miR-3620-3p, hsa-miR-4722-3p, hsa-miR-6849-3p, hsa-miR-31-3p,
hsa-miR-2116-5p, hsa-miR-371a-5p, hsa-miR-6124, hsa-miR-6756-5p, hsa-miR-370-3p, hsa-miR-298, hsa-let-7e-5p, hsa-miR-1827, hsa-miR-548ah-3p, hsa-miR-6893-5p, hsa-miR-4484, hsa-miR-6071, hsa-miR-7160-5p, hsa-miR-7-5p, hsa-miR-548am-5p, hsa-miR-3650, hsa-miR-4735-3p, hsa-miR-616-5p, hsa-miR-877-5p, hsa-miR-1251-3p, hsa-miR-4524b-5p, hsa-miR-21-5p, hsa-miR-548ad-5p, hsa-miR-548c-5p, hsa-miR-216b-3p,
hsa-miR-6838-5p, hsa-miR-767-5p, hsa-miR-6083, hsa-miR-5683, hsa-miR-1227-3p, hsa-miR-4421, hsa-miR-8057, hsa-miR-188-5p, hsa-miR-548w, hsa-miR-6127, hsa-miR-548x-3p, hsa-miR-376a-5p, hsa-miR-6851-5p, hsa-miR-8067, hsa-miR-3150b-3p, hsa-miR-4430, hsa-miR-1307-3p, hsa-miR-1229-3p, hsa-miR-1185-2-3p, hsa-miR-192-5p, hsa-miR-497-5p, hsa-miR-376c-3p, hsa-miR-6785-5p, hsa-miR-4762-3p, hsa-miR-8078,
hsa-miR-874-5p, hsa-miR-6888-5p, hsa-miR-3680-3p, hsa-miR-670-3p, hsa-miR-4307, hsa-miR-424-5p, hsa-miR-5001-3p, hsa-miR-483-3p, hsa-miR-195-5p, hsa-miR-208b-3p, hsa-miR-581, hsa-miR-1976, hsa-miR-7850-5p, hsa-miR-222-3p, hsa-miR-296-3p, hsa-miR-382-3p, hsa-miR-7703, hsa-miR-4797-5p, hsa-miR-5088-5p, hsa-miR-1233-3p, hsa-miR-3117-5p, hsa-miR-365b-5p, hsa-miR-1297, hsa-miR-224-3p, hsa-miR-555,
hsa-miR-2681-5p, hsa-miR-219b-5p, hsa-miR-1825, hsa-miR-548ab, hsa-miR-4695-3p, hsa-miR-30a-5p, hsa-miR-6769a-3p, hsa-miR-593-5p, hsa-miR-6780a-5p, hsa-miR-4290, hsa-miR-548aq-3p, hsa-miR-4284, hsa-miR-361-5p, hsa-miR-1236-3p, hsa-miR-4722-5p, hsa-miR-185-5p, hsa-miR-4523, hsa-miR-4638-5p, hsa-miR-561-3p, hsa-miR-6805-3p, hsa-miR-4711-3p, hsa-miR-519a-3p, hsa-miR-411-5p, hsa-miR-3689d, hsa-miR-6086,
hsa-miR-5699-3p, hsa-miR-548ba, hsa-miR-7847-3p, hsa-miR-4266, hsa-miR-1226-3p, hsa-miR-331-3p, hsa-miR-23b-5p, hsa-miR-3973, hsa-miR-605-5p, hsa-miR-4300, hsa-miR-124-3p, hsa-miR-4692, hsa-miR-19b-1-5p, hsa-miR-6134, hsa-miR-6729-5p, hsa-miR-6741-3p, hsa-miR-3622a-3p, hsa-miR-548p, hsa-miR-200c-3p, hsa-miR-5698, hsa-miR-4770, hsa-miR-3926, hsa-miR-4789-5p, hsa-miR-3125, hsa-miR-5011-5p,
hsa-miR-504-5p, hsa-miR-6088, hsa-miR-6508-5p, hsa-miR-1225-3p, hsa-miR-361-3p, hsa-miR-6126, hsa-miR-4689, hsa-miR-340-5p, hsa-miR-6818-3p, hsa-miR-8054, hsa-miR-301b-3p, hsa-miR-499b-5p, hsa-miR-548ae-5p, hsa-miR-6788-5p, hsa-miR-4649-5p, hsa-miR-31-5p, hsa-miR-1247-3p, hsa-miR-5047, hsa-miR-3157-5p, hsa-miR-130a-3p, hsa-miR-518a-5p, hsa-miR-4693-5p, hsa-miR-1305, hsa-miR-522-3p, hsa-miR-8485,
hsa-miR-2113, hsa-miR-6074, hsa-miR-548ae-3p, hsa-miR-7157-5p, hsa-miR-4749-3p, hsa-miR-548as-3p, hsa-miR-5680, hsa-miR-153-3p, hsa-miR-6721-5p, hsa-miR-6808-5p, hsa-miR-5697, hsa-miR-199a-5p, hsa-miR-2052, hsa-miR-200c-5p, hsa-miR-6727-3p, hsa-miR-548aj-3p, hsa-miR-6792-5p, hsa-miR-5189-3p, hsa-miR-149-3p, hsa-miR-455-3p, hsa-miR-4272, hsa-miR-544b, hsa-miR-6893-3p, hsa-miR-513a-3p, hsa-miR-6728-3p,
hsa-miR-486-5p, hsa-miR-8052, hsa-miR-3133, hsa-miR-4477a, hsa-miR-122-5p, hsa-miR-7854-3p, hsa-miR-25-3p, hsa-miR-93-5p, hsa-miR-519b-3p, hsa-miR-215-5p, hsa-miR-6732-3p, hsa-miR-6758-3p, hsa-miR-450b-5p, hsa-miR-32-5p, hsa-miR-5787, hsa-miR-4777-3p, hsa-miR-4295, hsa-miR-548s, hsa-miR-6511a-3p, hsa-miR-10b-3p, hsa-miR-190a-3p, hsa-miR-93-3p, hsa-miR-3148, hsa-miR-6865-3p, hsa-miR-24-3p,
hsa-miR-3120-3p, hsa-miR-202-5p, hsa-miR-1199-5p, hsa-miR-4433a-3p, hsa-miR-8055, hsa-miR-197-3p, hsa-miR-34b-3p, hsa-miR-222-5p, hsa-miR-4474-5p, hsa-miR-6089, hsa-miR-4677-5p, hsa-miR-3977, hsa-miR-184, hsa-miR-3913-5p, hsa-miR-9-5p, hsa-miR-6807-3p, hsa-miR-6884-5p, hsa-miR-510-5p, hsa-miR-3665, hsa-miR-6507-5p, hsa-miR-1183, hsa-miR-375-3p, hsa-miR-2392, hsa-miR-3609, hsa-miR-6513-3p,
hsa-miR-641, hsa-miR-10a-5p, hsa-miR-503-5p, hsa-miR-1224-3p, hsa-miR-4712-3p, hsa-miR-22-3p, hsa-miR-148a-3p, hsa-miR-339-5p, hsa-miR-5571-5p, hsa-miR-548ai, hsa-miR-208a-3p, hsa-miR-548av-5p, hsa-miR-6079, hsa-miR-30b-3p, hsa-miR-23a-3p, hsa-miR-620, hsa-miR-20b-5p, hsa-miR-20a-3p, hsa-miR-514b-3p, hsa-miR-6766-5p, hsa-miR-4774-5p, hsa-miR-590-3p, hsa-miR-548aj-5p, hsa-miR-3617-5p, hsa-miR-665,
hsa-miR-155-5p, hsa-miR-660-5p, hsa-miR-4684-5p, hsa-miR-4478, hsa-miR-551a, hsa-miR-6513-5p, hsa-miR-217-5p, hsa-miR-23a-5p, hsa-miR-4740-3p, hsa-miR-657, hsa-miR-593-3p, hsa-miR-552-5p, hsa-miR-4650-3p, hsa-miR-892a, hsa-miR-1293, hsa-miR-6505-5p, hsa-miR-7154-5p, hsa-miR-3929, hsa-miR-338-3p, hsa-miR-6808-3p, hsa-miR-1265, hsa-miR-7106-5p, hsa-miR-607, hsa-miR-3689b-3p, hsa-miR-210-3p,
hsa-miR-4804-5p, hsa-miR-1228-5p, hsa-miR-548ar-5p, hsa-miR-143-3p, hsa-miR-101-3p, hsa-miR-4644, hsa-miR-381-3p, hsa-miR-3613-3p, hsa-miR-4716-5p, hsa-miR-335-3p, hsa-miR-4510, hsa-miR-4768-3p, hsa-miR-3122, hsa-miR-3916, hsa-miR-223-3p, hsa-miR-4728-5p, hsa-miR-6873-5p, hsa-miR-3652, hsa-miR-1324, hsa-miR-4663, hsa-miR-615-3p, hsa-miR-6778-5p, hsa-miR-4668-5p, hsa-miR-541-3p, hsa-miR-3185,
hsa-miR-610, hsa-miR-4269, hsa-miR-935, hsa-miR-619-3p, hsa-miR-548ap-5p, hsa-miR-383-3p, hsa-miR-483-5p, hsa-miR-4264, hsa-miR-130b-3p, hsa-miR-4514, hsa-miR-4537, hsa-miR-1323, hsa-miR-6864-5p, hsa-miR-379-5p, hsa-miR-556-5p, hsa-miR-671-5p, hsa-miR-1252-5p, hsa-let-7f-2-3p, hsa-miR-6793-3p, hsa-miR-548a-5p, hsa-miR-7110-3p, hsa-miR-19a-3p, hsa-miR-6771-3p, hsa-miR-510-3p, hsa-miR-26a-5p,
hsa-miR-6512-3p, hsa-miR-3689c, hsa-miR-1233-5p, hsa-miR-129-5p, hsa-miR-454-5p, hsa-miR-542-3p, hsa-miR-5197-5p, hsa-miR-103a-3p, hsa-miR-7158-3p, hsa-miR-371b-5p, hsa-miR-199b-3p, hsa-miR-633, hsa-miR-205-3p, hsa-miR-145-5p, hsa-miR-19a-5p, hsa-miR-548h-5p, hsa-miR-196a-5p, hsa-miR-16-5p, hsa-miR-548bb-5p, hsa-miR-6511b-3p, hsa-miR-125a-5p, hsa-miR-520g-3p, hsa-miR-1206, hsa-miR-548y, hsa-miR-548ag,
hsa-miR-1470, hsa-miR-7162-3p, hsa-miR-548ah-5p, hsa-miR-7977, hsa-miR-383-5p, hsa-miR-4531, hsa-miR-5582-3p, hsa-miR-432-5p, hsa-miR-524-3p, hsa-miR-6873-3p, hsa-miR-504-3p, hsa-miR-4483, hsa-miR-6516-5p, hsa-miR-26b-5p, hsa-miR-3158-3p, hsa-miR-1255b-5p, hsa-miR-1273h-5p, hsa-miR-4703-5p, hsa-miR-6859-5p, hsa-miR-603, hsa-miR-122-3p, hsa-miR-550a-3p, hsa-miR-449b-3p, hsa-miR-509-3-5p, hsa-miR-6716-5p,
hsa-miR-6879-3p, hsa-miR-1292-3p, hsa-miR-3662, hsa-miR-6755-3p, hsa-miR-186-5p, hsa-miR-30d-5p, hsa-miR-6866-3p, hsa-miR-5692a, hsa-miR-3671, hsa-miR-125b-5p, hsa-miR-651-3p, hsa-miR-3606-3p, hsa-miR-4668-3p, hsa-miR-4797-3p, hsa-miR-4698, hsa-miR-6500-3p, hsa-miR-873-5p, hsa-miR-3689a-3p, hsa-miR-6871-3p, hsa-miR-3942-5p, hsa-miR-548o-3p, hsa-miR-1912-3p, hsa-miR-29a-5p, hsa-miR-6779-5p, hsa-miR-758-3p,
hsa-miR-1238-3p, hsa-miR-29b-3p, hsa-miR-363-3p, hsa-miR-6836-3p, hsa-miR-92a-1-5p, hsa-miR-4496, hsa-miR-1468-3p, hsa-miR-6499-3p, hsa-miR-19b-3p, hsa-let-7e-3p, hsa-miR-29c-3p, hsa-miR-485-5p, hsa-miR-4779, hsa-miR-6502-3p, hsa-miR-548k, hsa-miR-940, hsa-miR-6791-3p, hsa-miR-494-3p, hsa-miR-34a-5p, hsa-miR-2355-5p, hsa-miR-1179, hsa-miR-4772-3p, hsa-miR-6130, hsa-miR-193b-5p, hsa-miR-507,
hsa-miR-3692-3p, hsa-miR-576-3p, hsa-miR-4715-3p, hsa-miR-4645-3p, hsa-miR-4660, hsa-miR-18a-5p, hsa-miR-4666a-3p, hsa-miR-505-3p, hsa-miR-520h, hsa-miR-6778-3p, hsa-miR-7851-3p, hsa-miR-125b-2-3p, hsa-miR-6726-5p, hsa-miR-202-3p, hsa-miR-548g-5p, hsa-miR-548j-3p, hsa-miR-139-5p, hsa-miR-1322, hsa-miR-939-3p, hsa-miR-199b-5p, hsa-miR-634, hsa-miR-152-3p, hsa-miR-4765, hsa-miR-4306, hsa-miR-654-5p,
hsa-miR-4742-3p, hsa-miR-1304-3p, hsa-miR-4766-5p, hsa-miR-4695-5p, hsa-miR-373-5p, hsa-miR-27a-3p, hsa-miR-874-3p, hsa-miR-2276-3p, hsa-miR-551b-3p, hsa-miR-3692-5p, hsa-miR-1-3p, hsa-miR-548am-3p, hsa-miR-570-5p, hsa-miR-514b-5p, hsa-miR-421, hsa-miR-500a-3p, hsa-miR-548az-5p, hsa-miR-4279, hsa-miR-20a-5p, hsa-miR-877-3p, hsa-miR-6832-5p, hsa-miR-4310, hsa-miR-4678, hsa-miR-513c-5p, hsa-miR-766-3p,
hsa-miR-656-3p, hsa-miR-124-5p, hsa-miR-6720-5p, hsa-miR-7843-3p, hsa-miR-630, hsa-miR-4455, hsa-miR-1301-3p, hsa-miR-4446-3p, hsa-miR-508-5p, hsa-miR-4635, hsa-let-7b-5p, hsa-miR-887-5p, hsa-miR-19b-2-5p, hsa-miR-183-3p, hsa-miR-557, hsa-miR-22-5p, hsa-miR-6880-5p, hsa-miR-18b-5p, hsa-miR-5192, hsa-miR-4705, hsa-miR-18a-3p, hsa-miR-181b-5p, hsa-miR-4524a-5p, hsa-miR-6883-3p, hsa-miR-6796-3p,
hsa-miR-98-3p, hsa-miR-548ay-5p, hsa-miR-7161-5p, hsa-miR-454-3p, hsa-miR-192-3p, hsa-miR-148b-3p, hsa-miR-5682, hsa-miR-4729, hsa-miR-5010-3p, hsa-miR-548aw, hsa-miR-4776-3p, hsa-miR-499a-5p, hsa-miR-3622b-3p, hsa-miR-548u, hsa-miR-3199, hsa-miR-579-3p, hsa-miR-372-5p, hsa-miR-548i, hsa-miR-548o-5p, hsa-miR-4731-5p, hsa-miR-559, hsa-miR-95-5p, hsa-miR-17-5p, hsa-miR-4465, hsa-miR-769-5p,
hsa-miR-513c-3p, hsa-miR-335-5p, hsa-miR-4793-3p, hsa-miR-6165, hsa-miR-3190-5p, hsa-miR-6745, hsa-miR-6133, hsa-miR-1306-5p, hsa-miR-942-3p, hsa-miR-149-5p, hsa-miR-624-5p, hsa-miR-4742-5p, hsa-miR-486-3p, hsa-miR-548b-5p, hsa-miR-4504, hsa-miR-6799-5p, hsa-let-7a-3p, hsa-miR-218-5p, hsa-miR-6747-3p, hsa-miR-1278, hsa-miR-92b-3p, hsa-miR-5696, hsa-miR-3679-3p, hsa-miR-30c-1-3p, hsa-miR-4784,
hsa-let-7b-3p, hsa-miR-1236-5p, hsa-miR-23b-3p, hsa-miR-548t-5p, hsa-miR-4451, hsa-miR-5591-5p, hsa-miR-4452, hsa-miR-661, hsa-miR-4470, hsa-miR-514a-3p, hsa-miR-4505, hsa-miR-6890-3p, hsa-miR-519d-3p, hsa-miR-1185-1-3p, hsa-miR-664b-3p, hsa-miR-8088, hsa-let-7f-1-3p, hsa-miR-936, hsa-miR-519c-3p, hsa-miR-4708-3p, hsa-miR-377-5p, hsa-miR-548at-5p, hsa-miR-558, hsa-miR-4468

microRNA set: establishment of protein localization (GO:0045184)
